Organism: Homo sapiens
Source: miEAA, NPInter mature

microRNAs (4):
- hsa-miR-28-3p
- hsa-miR-3139
- hsa-miR-7-2-3p
- hsa-miR-708-3p

microRNA set: NOL7
